GO term: Rab protein signal transduction
Species: Mus musculus
Database: Gene Ontology annotations
Description: An intracellular signaling cassette in which a small monomeric GTPase of the Rab subfamily relays a signal.
Identifier: GO:0032482
Parent terms: is a small GTPase-mediated signal transduction
Aspect: biological process
Evidence codes: IBA biological aspect of ancestor; IDA direct assay; IEA electronic annotation; IMP mutant phenotype; ISO sequence orthology; ISS sequence or structural similarity

Genes annotated directly (6):
- Cd2ap (CD2-associated protein): acts upstream of or within, IMP PMID:27076424
- Exph5 (exophilin 5): involved in, IBA; IEA
- Gdi1 (GDP dissociation inhibitor 1): involved in, ISS
- Micall2 (MICAL-like 2): involved in, IDA PMID:33976349
- Rab3gap1 (RAB3 GTPase activating protein subunit 1): involved in, IMP (occurs in brain; has input Rab3a) PMID:16782817
- Rab4a (RAB4A, member RAS oncogene family): involved in, IEA; ISO

Genes annotated directly: involved in, IEA (12):
- Rab12 (RAB12, member RAS oncogene family)
- Rab15 (RAB15, member RAS oncogene family)
- Rab21 (RAB21, member RAS oncogene family)
- Rab30 (RAB30, member RAS oncogene family)
- Rab33a (RAB33A, member RAS oncogene family)
- Rab33b (RAB33B, member RAS oncogene family)
- Rab35 (RAB35, member RAS oncogene family)
- Rab39a (RAB39A, member RAS oncogene family)
- Rab39b (RAB39B, member RAS oncogene family)
- Rab4b (RAB4B, member RAS oncogene family)
- Rab9 (RAB9, member RAS oncogene family)
- Rab9b (RAB9B, member RAS oncogene family)
